Decreased corneal thickness
Homo sapiens, Human Phenotype Ontology gene annotations

A decreased anteroposterior thickness of the cornea.

Identifier: HP:0100689
Synonyms: Thin cornea
Parent terms: is a Abnormal corneal thickness
Child terms with annotated genes: Keratoconus (144); Keratoglobus (4)

Genes with this phenotype in their diseases (7):
- KERA (keratocan): cornea plana 2 (OMIM:217300)
- TUBA3D (tubulin alpha 3d): keratoconus 9 (OMIM:617928, 2/2)
- ZNF469 (zinc finger protein 469): Brittle cornea syndrome (ORPHA:90354, frequent); brittle cornea syndrome 1 (OMIM:229200)
- PRDM5 (PR/SET domain 5): brittle cornea syndrome 2 (OMIM:614170, 2/2); Brittle cornea syndrome (ORPHA:90354, frequent)
- CHRDL1 (chordin like 1): isolated congenital megalocornea (OMIM:309300)
- DDR2 (discoidin domain receptor tyrosine kinase 2): warburg-cinotti syndrome (OMIM:618175)
- CHST6 (carbohydrate sulfotransferase 6): Macular corneal dystrophy (ORPHA:98969, frequent); macular corneal dystrophy (OMIM:217800)

Further genes annotated to more specific terms (141):
- ABCA12 (ATP binding cassette subfamily A member 12)
- ABCA4 (ATP binding cassette subfamily A member 4)
- AGBL5 (AGBL carboxypeptidase 5)
- AHI1 (Abelson helper integration site 1)
- AHR (aryl hydrocarbon receptor)
- AIPL1 (AIP like 1 HSP90 co-chaperone)
- ALMS1 (ALMS1 centrosome and basal body associated protein)
- ALOX12B (arachidonate 12-lipoxygenase, 12R type)
- ALOXE3 (arachidonate epidermal lipoxygenase 3)
- ANTXR1 (ANTXR cell adhesion molecule 1)
- AP1B1 (adaptor related protein complex 1 subunit beta 1)
- ARHGEF18 (Rho/Rac guanine nucleotide exchange factor 18)
- ARL2BP (ARF like GTPase 2 binding protein)
- ARL3 (ARF like GTPase 3)
- ARL6 (ARF like GTPase 6)
- ASPRV1 (aspartic peptidase retroviral like 1)
- BBS1 (Bardet-Biedl syndrome 1)
- BBS2 (Bardet-Biedl syndrome 2)
- BEST1 (bestrophin 1)
- CA4 (carbonic anhydrase 4)
- CABP4 (calcium binding protein 4)
- CC2D2A (coiled-coil and C2 domain containing 2A)
- CDHR1 (cadherin related family member 1)
- CEP290 (centrosomal protein 290)
- CERKL (CERK like autophagy regulator)
- CFAP20 (cilia and flagella associated protein 20)
- CFAP418 (cilia and flagella associated protein 418)
- CLN3 (CLN3 lysosomal/endosomal transmembrane protein, battenin)
- CLRN1 (clarin 1)
- CNGA1 (cyclic nucleotide gated channel subunit alpha 1)
- CNGB1 (cyclic nucleotide gated channel subunit beta 1)
- COL3A1 (collagen type III alpha 1 chain)
- COQ8B (coenzyme Q8B)
- CRB1 (crumbs cell polarity complex component 1)
- CRX (cone-rod homeobox)
- CYP4F22 (cytochrome P450 family 4 subfamily F member 22)
- DHDDS (dehydrodolichyl diphosphate synthase subunit)
- DHX38 (DEAH-box helicase 38)
- EYS (EGF-like photoreceptor maintenance factor)
- FAM161A (FAM161 centrosomal protein A)
- FSCN2 (fascin actin-bundling protein 2, retinal)
- FSD1L (fibronectin type III and SPRY domain containing 1 like)
- GDF6 (growth differentiation factor 6)
- GLI3 (GLI family zinc finger 3)
- GNB5 (G protein subunit beta 5)
- GUCA1B (guanylate cyclase activator 1B)
- GUCY2D (guanylate cyclase 2D, retinal)
- HGSNAT (heparan-alpha-glucosaminide N-acetyltransferase)
- HKDC1 (hexokinase domain containing 1)
- HRAS (HRas proto-oncogene, GTPase)
- IDH3A (isocitrate dehydrogenase (NAD(+)) 3 catalytic subunit alpha)
- IDH3B (isocitrate dehydrogenase (NAD(+)) 3 non-catalytic subunit beta)
- IFT140 (intraflagellar transport 140)
- IFT172 (intraflagellar transport 172)
- IFT43 (intraflagellar transport 43)
- IFT88 (intraflagellar transport 88)
- IMPDH1 (inosine monophosphate dehydrogenase 1)
- IMPG1 (interphotoreceptor matrix proteoglycan 1)
- IMPG2 (interphotoreceptor matrix proteoglycan 2)
- IQCB1 (IQ motif containing B1)
- ITPR1 (inositol 1,4,5-trisphosphate receptor type 1)
- KCNJ13 (potassium inwardly rectifying channel subfamily J member 13)
- KIAA1549 (KIAA1549)
- KIZ (kizuna centrosomal protein)
- KLHL7 (kelch like family member 7)
- LCA5 (lebercilin LCA5)
- LIPN (lipase family member N)
- LMX1B (LIM homeobox transcription factor 1 beta)
- LRAT (lecithin retinol acyltransferase)
- LRRC8C (leucine rich repeat containing 8 VRAC subunit C)
- MAK (male germ cell associated kinase)
- MERTK (MER proto-oncogene, tyrosine kinase)
- MIR184 (microRNA 184)
- NEK2 (NIMA related kinase 2)
- NIPAL4 (NIPA like domain containing 4)
- NMNAT1 (nicotinamide nucleotide adenylyltransferase 1)
- NR2E3 (nuclear receptor subfamily 2 group E member 3)
- NR2F1 (nuclear receptor subfamily 2 group F member 1)
- NRAS (NRAS proto-oncogene, GTPase)
- NRL (neural retina leucine zipper)
- OFD1 (OFD1 centriole and centriolar satellite protein)
- OTX2 (orthodenticle homeobox 2)
- PCARE (photoreceptor cilium actin regulator)
- PCYT1A (phosphate cytidylyltransferase 1A, choline)
- PDE6A (phosphodiesterase 6A)
- PDE6B (phosphodiesterase 6B)
- PDE6G (phosphodiesterase 6G)
- PIEZO2 (piezo type mechanosensitive ion channel component 2)
- PLOD1 (procollagen-lysine,2-oxoglutarate 5-dioxygenase 1)
- POMGNT1 (protein O-linked mannose N-acetylglucosaminyltransferase 1 (beta 1,2-))
- PRCD (photoreceptor disc component)
- PROM1 (prominin 1)
- PRPF3 (pre-mRNA processing factor 3)
- PRPF31 (pre-mRNA processing factor 31)
- PRPF4 (pre-mRNA splicing tri-snRNP complex factor PRPF4)
- PRPF6 (pre-mRNA processing factor 6)
- PRPF8 (pre-mRNA processing factor 8)
- PRPH2 (peripherin 2)
- RBP3 (retinol binding protein 3)
- RD3 (RD3 regulator of GUCY2D)
- RDH12 (retinol dehydrogenase 12)
- REEP6 (receptor accessory protein 6)
- RGR (retinal G protein coupled receptor)
- RHO (rhodopsin)
- RLBP1 (retinaldehyde binding protein 1)
- RNU4-2 (RNA, U4 small nuclear 2)
- RNU6-1 (RNA, U6 small nuclear 1)
- RNU6-2 (RNA, U6 small nuclear 2)
- RNU6-8 (RNA, U6 small nuclear 8)
- RNU6-9 (RNA, U6 small nuclear 9)
- ROM1 (retinal outer segment membrane protein 1)
- RP1 (RP1 axonemal microtubule associated)
- RP1L1 (RP1 like 1)
- RP2 (RP2 activator of ARL3 GTPase)
- RP9 (RP9 pre-mRNA splicing factor)
- RPE65 (retinoid isomerohydrolase RPE65)
- RPGR (retinitis pigmentosa GTPase regulator)
- RPGRIP1 (RPGR interacting protein 1)
- SAG (S-antigen visual arrestin)
- SAXO6 (stabilizer of axonemal microtubules 6)
- SCAPER (S-phase cyclin A associated protein in the ER)
- SDR9C7 (short chain dehydrogenase/reductase family 9C member 7)
- SEMA4A (semaphorin 4A)
- SLC2A10 (solute carrier family 2 member 10)
- SLC7A14 (solute carrier family 7 member 14)
- SNRNP200 (small nuclear ribonucleoprotein U5 subunit 200)
- SPATA7 (spermatogenesis associated 7)
- SULT2B1 (sulfotransferase family 2B member 1)
- TGM1 (transglutaminase 1)
- TMEM216 (transmembrane protein 216)
- TOPORS (TOP1 binding arginine/serine rich protein, E3 ubiquitin ligase)
- TTC8 (tetratricopeptide repeat domain 8)
- TUB (TUB bipartite transcription factor)
- TUBB4B (tubulin beta 4B class IVb)
- TULP1 (TUB like protein 1)
- USH2A (usherin)
- USP45 (ubiquitin specific peptidase 45)
- VSX1 (visual system homeobox 1)
- ZEB1 (zinc finger E-box binding homeobox 1)
- ZNF408 (zinc finger protein 408)
- ZNF513 (zinc finger protein 513)
